Kinase: NEK2 (NIMA related kinase 2)
Organism: Homo sapiens
Source: PTMsigDB
Category: kinase substrate sites from in vitro kinase-to-phosphosite screens

Substrates and sites (144):
- ABCF1 (ATP binding cassette subfamily F member 1): S287
- ACLY (ATP citrate lyase): S459
- ACTB (actin beta): S365
- ACTN4 (actinin alpha 4): S507
- AIFM1 (apoptosis inducing factor mitochondria associated 1): S114
- ALDOA (aldolase, fructose-bisphosphate A): S354; T119
- ALYREF (Aly/REF export factor): S8
- AMPD2 (adenosine monophosphate deaminase 2): S53
- ARFGAP3 (ARF GTPase activating protein 3): S409; S411
- ARHGEF10 (Rho guanine nucleotide exchange factor 10): S1169
- ASS1 (argininosuccinate synthase 1): S131
- ATP5F1A (ATP synthase F1 subunit alpha): S53
- BCLAF1 (BCL2 associated transcription factor 1): S215
- CALU (calumenin): S300
- CAPRIN1 (cell cycle associated protein 1): S115; S120
- CAST (calpastatin): S380
- CCT3 (chaperonin containing TCP1 subunit 3): T421
- CCT5 (chaperonin containing TCP1 subunit 5): S51
- CCT6A (chaperonin containing TCP1 subunit 6A): S455
- CEP43 (centrosomal protein 43): S306
- CIAPIN1 (cytokine induced apoptosis inhibitor 1): S294
- CNOT12 (CCR4-NOT transcription complex subunit 12): S1371
- CNPY2 (canopy FGF signaling regulator 2): S178
- CPS1 (carbamoyl-phosphate synthase 1): S537
- CTNNA1 (catenin alpha 1): S690; S652; S668
- CTTN (cortactin): S432; S117
- DCTN2 (dynactin subunit 2): S70
- DPYSL2 (dihydropyrimidinase like 2): S537; S540
- EEF1D (eukaryotic translation elongation factor 1 delta): S37; S162; S40
- EIF3G (eukaryotic translation initiation factor 3 subunit G): S189
- EIF3H (eukaryotic translation initiation factor 3 subunit H): S290
- EIF4A1 (eukaryotic translation initiation factor 4A1): S300
- EIF5A (eukaryotic translation initiation factor 5A): S23
- ENO1 (enolase 1): S310
- EPRS1 (glutamyl-prolyl-tRNA synthetase 1): S880; S330; T745
- EXOSC9 (exosome component 9): S203
- FKBP4 (FKBP prolyl isomerase 4): S15
- FUS (FUS DNA/RNA binding protein): S461
- GAPDH (glyceraldehyde-3-phosphate dehydrogenase): T229
- GPS1 (G protein pathway suppressor 1): S481
- HMGB1 (high mobility group box 1): S15; T22
- HNRNPA2B1 (heterogeneous nuclear ribonucleoprotein A2/B1): S318; S324
- HNRNPA3 (heterogeneous nuclear ribonucleoprotein A3): S334
- HNRNPF (heterogeneous nuclear ribonucleoprotein F): S187
- HNRNPM (heterogeneous nuclear ribonucleoprotein M): S594; S598
- HNRNPU (heterogeneous nuclear ribonucleoprotein U): S248; T563
- HSP90AA1 (heat shock protein 90 alpha family class A member 1): T624
- HSP90AB1 (heat shock protein 90 alpha family class B member 1): S615; T616; T637
- HSPA5 (heat shock protein family A (Hsp70) member 5): S637
- HSPA8 (heat shock protein family A (Hsp70) member 8): S329; S85; S153; S362
- HSPA9 (heat shock protein family A (Hsp70) member 9): S200
- HSPB1 (heat shock protein family B (small) member 1): T180
- HSPD1 (heat shock protein family D (Hsp60) member 1): S67; T61
- HYPK (huntingtin interacting protein K): S65
- IMPDH2 (inosine monophosphate dehydrogenase 2): S426
- INF2 (inverted formin 2): S1194
- IQGAP1 (IQ motif containing GTPase activating protein 1): S482
- KIF5B (kinesin family member 5B): S950
- KRT18 (keratin 18): S319; S323; S93
- LARS1 (leucyl-tRNA synthetase 1): S720
- LMNB1 (lamin B1): S534
- LRPPRC (leucine rich pentatricopeptide repeat containing): S1026
- LUC7L2 (LUC7 like 2, pre-mRNA splicing factor): T17
- MCM2 (minichromosome maintenance complex component 2): S229
- MDH1 (malate dehydrogenase 1): S52
- MTA2 (metastasis associated 1 family member 2): S433
- MYH10 (myosin heavy chain 10): S1013; T1320
- MYH9 (myosin heavy chain 9): S1713; S1195; S1892; T1313; T1151; T1155
- NANS (N-acetylneuraminate synthase): S265
- NAP1L1 (nucleosome assembly protein 1 like 1): T64
- NCAPD2 (non-SMC condensin I complex subunit D2): S1330
- NEK2 (NIMA related kinase 2): S389; S296
- NME1 (NME/NM23 nucleoside diphosphate kinase 1): T94
- NPM1 (nucleophosmin 1): S43; T250
- NUDCD2 (NudC domain containing 2): S137
- PA2G4 (proliferation-associated 2G4): T386
- PAICS (phosphoribosylaminoimidazole carboxylase and phosphoribosylaminoimidazolesuccinocarboxamide synthase): S223
- PCMT1 (protein-L-isoaspartate (D-aspartate) O-methyltransferase): S9
- PDIA4 (protein disulfide isomerase family A member 4): S468; S470
- PGAM1 (phosphoglycerate mutase 1): S189
- PGK1 (phosphoglycerate kinase 1): S87
- PGM1 (phosphoglucomutase 1): S134
- PHGDH (phosphoglycerate dehydrogenase): S287; T78
- PKM (pyruvate kinase M1/2): S77; T454
- PLS3 (plastin 3): S326
- PPA1 (inorganic pyrophosphatase 1): T246
- PPA2 (inorganic pyrophosphatase 2): S313
- PPP1R12A (protein phosphatase 1 regulatory subunit 12A): S304
- PPP6R3 (protein phosphatase 6 regulatory subunit 3): S642
- PRKAR2A (protein kinase cAMP-dependent type II regulatory subunit alpha): T104
- PTGES3 (prostaglandin E synthase 3): S39
- PYM1 (PYM1 exon junction complex associated factor): T121
- R3HCC1 (R3H domain and coiled-coil containing 1): S194
- RAI14 (retinoic acid induced 14): S235; S239
- RANBP2 (RAN binding protein 2): S2263; S2270
- RCC2 (regulator of chromosome condensation 2): T20
- RPL19 (ribosomal protein L19): S13
- RPL26 (ribosomal protein L26): S9
- RPL29 (ribosomal protein L29): T155
- RPS14 (ribosomal protein S14): T140
- RPS2 (ribosomal protein S2): T285
- RPS20 (ribosomal protein S20): T6
- RPS28 (ribosomal protein S28): S61; S4; T21; T38
- RPS29 (ribosomal protein S29): S9
- RPS5 (ribosomal protein S5): S75
- RPS6 (ribosomal protein S6): S148
- RPS8 (ribosomal protein S8): S159
- RPSA (ribosomal protein SA): S75; S2
- RRM1 (ribonucleotide reductase catalytic subunit M1): S780
- SCAMP2 (secretory carrier membrane protein 2): T109
- SEPTIN6 (septin 6): S408; T418
- SEPTIN7 (septin 7): T317
- SERBP1 (SERPINE1 mRNA binding protein 1): S199; S205
- SERPINH1 (serpin family H member 1): S149
- SF3A1 (splicing factor 3a subunit 1): S506
- SFPQ (splicing factor proline and glutamine rich): S283
- SHMT2 (serine hydroxymethyltransferase 2): S27
- SLC3A2 (solute carrier family 3 member 2): S129; S134
- SND1 (staphylococcal nuclease and tudor domain containing 1): S150; S126
- SNRPD1 (small nuclear ribonucleoprotein D1 polypeptide): S59
- SNRPE (small nuclear ribonucleoprotein polypeptide E): S89
- SPTAN1 (spectrin alpha, non-erythrocytic 1): S1530; S1211
- SRPRA (SRP receptor subunit alpha): S268
- SRRM2 (serine/arginine repetitive matrix 2): S1054; T1043
- STIP1 (stress induced phosphoprotein 1): S42
- SUB1 (SUB1 regulator of transcription): S104; S111
- TAGLN2 (transgelin 2): S94
- TARDBP (TAR DNA binding protein): S176
- TARS1 (threonyl-tRNA synthetase 1): S702
- TIMM44 (translocase of inner mitochondrial membrane 44): S193
- TKT (transketolase): S190; S3; S439
- TMOD3 (tropomodulin 3): T27
- TPD52L2 (TPD52 like 2): S21
- TPI1 (triosephosphate isomerase 1): S97; T28; T173
- TPM4 (tropomyosin 4): T237
- TPR (translocated promoter region, nuclear basket protein): S1185
- TWF1 (twinfilin actin binding protein 1): S140; S142
- UBA1 (ubiquitin like modifier activating enzyme 1): T642
- UBAP2L (ubiquitin associated protein 2 like): S349; S353
- UBR5 (ubiquitin protein ligase E3 component n-recognin 5): S115
- UCHL3 (ubiquitin C-terminal hydrolase L3): S151
- VIM (vimentin): S459
- XRCC6 (X-ray repair cross complementing 6): S6; S306
- YWHAE (tyrosine 3-monooxygenase/tryptophan 5-monooxygenase activation protein epsilon): S233; T232
